Relations of Homo sapiens SLC22A3 in curated interaction databases, through Pathway Commons

SLC22A3 interacts with ABL1 (IntAct) [PMID 17474147]; AGO2 (BioGRID) [PMID 29955039]; HNF4A (BIND) [PMID 14988562]; HNRNPL (BioGRID) [PMID 28611215]; MAX (BIND) [PMID 12808131]; MYC (BIND) [PMID 12808131]; NCK1 (IntAct) [PMID 17474147]; NHERF4 (HPRD) [PMID 15553237]; PLXNB2 (BioGRID) [PMID 33961781]; TGOLN2 (BioGRID) [PMID 35696571].